DG(20:3n9/0:0/20:3n9)
Homo sapiens, Harmonizome dataset HMDB Metabolites of Enzymes

Link: http://www.hmdb.ca/metabolites/HMDB56234
Set type: metabolite
Association: protein-metabolite associations by manual literature curation
Measurement: association by literature curation

Genes (108):
AGK, AKAP13, ARAF, ARHGAP29, ARHGAP45, ARHGEF2, ARHGEF28, AWAT1, AWAT2, BRAF, CDC42BPA, CDC42BPB, CDC42BPG, CDIPT, CDS1, CDS2, CEL, CHPT1, CIT, DAGLA, DAGLB, DEF8, DGAT1, DGAT2, DGAT2L6,
DGKA, DGKB, DGKD, DGKE, DGKG, DGKH, DGKI, DGKK, DGKQ, GAL3ST1, GMIP, KSR1, KSR2, LIPC, LIPE, LIPF, LIPG, LPL, MOGAT1, MOGAT2, MOGAT3, MYO9B, PCYT1A, PGS1, PITPNM1,
PLCB1, PLCB2, PLCB3, PLCB4, PLCD1, PLCD3, PLCD4, PLCE1, PLCG1, PLCG2, PLCH1, PLCH2, PLCZ1, PLEKHM1, PLEKHM3, PLPP1, PLPP2, PLPP3, PNLIP, PNLIPRP1, PNLIPRP2, PNLIPRP3, PNPLA2, PNPLA3, PNPLA4,
PRKCA, PRKCB, PRKCD, PRKCE, PRKCG, PRKCH, PRKCI, PRKCQ, PRKCZ, PRKD1, PRKD2, PRKD3, RAF1, RAPGEF2, RASGRP1, RASGRP2, RASGRP4, RASSF1, ROCK1, ROCK2, SGMS1, SGMS2, SLC27A1, STAC3, TNS2,
TRPC3, TRPC6, TRPC7, UNC13A, UNC13B, UNC13C, VAV2, VAV3
